# eye photoreceptor cell development

Organism: Gallus gallus
Source: Gene Ontology annotations
Aspect: biological process
Evidence codes: IBA biological aspect of ancestor; IEA electronic annotation

Development of a photoreceptor, a sensory cell in the eye that reacts to the presence of light. They usually contain a pigment that undergoes a chemical change when light is absorbed, thus stimulating a nerve.

Genes annotated directly (3):
- DZANK1 (double zinc ribbon and ankyrin repeat domains 1): involved in, IBA
- RORB (RAR related orphan receptor B): involved in, IEA
- TH (tyrosine hydroxylase): involved in, IEA

Further genes annotated to more specific terms (3):
- CRB2 (crumbs 2, cell polarity complex component)
- SAMD7 (sterile alpha motif domain containing 7)
- THY1 (Thy-1 cell surface antigen)

Identifier: GO:0042462
Parent terms: is a photoreceptor cell development; part of eye photoreceptor cell differentiation
Child terms with annotated genes: retinal rod cell development (2); retinal cone cell development (3)
